Organism: Homo sapiens
Source: Harmonizome dataset HMDB Metabolites of Enzymes
Set type: metabolite
Association: protein-metabolite associations by manual literature curation
Measurement: association by literature curation

Genes (34):
LPL, CPT1B, APOA1, DGAT1, MGLL, LIPF, CETP, MOGAT1, MOGAT3, APOA4, MOGAT2, APOC3, PNLIPRP1, SLC27A1, APOA5, PNPLA3, PLB1, PNPLA4, PNLIP, CES1, LIPE, MTTP, CEL, LIPC, LIPA,
DGAT2, CPT1A, PNLIPRP2, CPT2, APOE, P4HB, APOB, LIPG, CD36

Set: TG(15:0/22:4(7Z,10Z,13Z,16Z)/20:5(5Z,8Z,11Z,14Z,17Z))
Link: http://www.hmdb.ca/metabolites/HMDB43594
